mmu-miR-3096b-3p
Mus musculus, Enrichr library TargetScan microRNA 2017

Set type: predicted targets of a microRNA
Resource: http://www.targetscan.org/

Genes (1991):
Frem1, Krtap19-3, Bzw2, Plcd4, Tbc1d9, Rassf4, Btaf1, Hsd3b7, Bcat1, Osbpl3, Ralgps1, Fcmr, Ttc38, Brpf3, Polr2f, Rnf141, Purb, Fhl1, Akr1b1, Paqr7, Ube2d3, Cpped1, Ccdc85a, Frs2, Cyria,
Ulk2, Wwtr1, Sdc3, Ccdc81, Rcan2, Abl2, Kcnt2, Fbxl18, Guca2b, Dgke, Sema3d, Prr5l, Kdm5b, Clybl, Klhl18, Gstt2, Qser1, Cpxm2, Pan3, FUT6, Slamf1, Bach2, Gria2, Scg3, Nme2,
Smarca5, Arfip1, Rab22a, Oxct2a, Bcorl1, Pcdh9, Spast, Fam110d, Cnot4, Dhx29, Sbspon, Pnma8a, Paip2b, Abhd2, Pdhb, Nifk, Atp8a1, Coa5, Bclaf1, Wdr33, ZNF831, Gys2, Cdhr1, Leprotl1, Adgrf4,
Exph5, Vps41, Lin54, Jak2, Marcks, Eml1, Fstl1, Rnf185, Copb2, Zbtb7b, Tmem170b, Slc39a8, Syn3, NOTCH2NL, Lurap1, Ythdf3, Il1a, Fut4, Hpcal1, Alppl2, Tanc2, Lmo7, Xiap, Nanos1, Ddhd2,
Neto1, Itgav, Mr1, Foxd2, Kcnh1, Zfp106, C10ORF82, Hormad2, Foxo3, Kalrn, Chmp2b, Smug1, Poglut1, Bcl2l11, Arl2bp, Mro, Zxda, Foxk1, Cox17, Shisa8, Ube2t, Brf2, Tmod3, Ints6, Atxn7l3b,
Gal3st3, Mbd4, Abca1, Psd2, Vcam1, Mcur1, Txndc17, Nlgn2, Serpinh1, Rcc1, Sgtb, Cpsf7, Cpsf2, Sox12, P2ry13, Tsen34, Usp45, Disc1, Lepr, Uevld, Stom, Prepl, Rufy1, Exoc2, ZNF154,
Sec22c, Slc6a20b, Foxo1, Chd8, Large1, Chid1, Tprg1, Fastkd2, Mtmr2, Pmp2, Fem1c, Mapkapk3, Mtcl3, Bcl6b, Ms4a7, Rora, Sap30l, Scnn1b, Crebzf, Chd9, Nsg2, Zfp652, Ndst2, Rev3l, F13a1,
Smap2, Mylk, Trim44, Ado, Rab11fip5, Ccnj, Pbld1, Mtmr6, Sntb2, Slc35f1, Irf5, Tspan33, Chrna1, Gbp2b, Btbd10, Kcnj10, ZNF623, Cdh12, Homer3, C17ORF102, Acly, Itgb8, Snx18, Hecw1, BOD1L1,
Clec3a, Kat2b, Vsir, SLC2A4RG, Glp1r, Tcf4, Vps72, Col26a1, Palld, Spry4, Pbx1, Slc5a1, Lmx1b, Znrf3, Trim33, Cdkn1b, Csmd1, Bpifa2, Ptprj, Stxbp5l, C6ORF89, Med22, Prpf4b, Thoc7, Rapgef6,
Zic4, Cdk5r2, Efcab14, Sox2, Acvr2a, Haspin, Ikzf1, Vangl2, Trim23, Ncan, Ypel1, Slc18b1, Zfp280d, Slc15a2, Mims1, Drd1, Atp6v1a, Phf12, Nudt2, Csnk1d, Arl4c, Mrps35, Kprp, Dph3, Epn1,
Tjap1, Oxtr, Abcd1, Igsf1, Mcm9, Nkx2-1, Nrip1, Manea, Plat, Tmem132d, Rho, Sestd1, Atp10a, Pou3f2, Gpd2, Htr7, Elp4, Bcr, Xpr1, KIAA0408, TMED7-TICAM2, Mtmr9, Eif4e, Pip4k2a, Gulp1,
Faxc, Pacs2, Rhag, Plek2, Nup50, Arl5a, Trafd1, Zfp202, Usp31, Nova1, Pstpip2, Olig2, Sstr1, Papolg, Gcg, Edem3, Tor1aip1, Mcm4, Arcn1, Glipr2, Rbm25, Srpra, Pax3, Il2rg, Lyve1,
Kng1, Slc22a15, Erlec1, Ndufaf6, Srd5a3, Srsf12, Fmnl2, Clasp1, Camkk2, Tmem52b, Nfam1, Dcaf5, Hspa4, Dnd1, Olfml1, Pter, Gmeb2, Smu1, Lrrc7, Tmem161b, Rnf7, Ube2ql1, Sbno1, Shank3, Amigo2,
Stau2, Thrb, Acer2, Trim26, Snx5, Npnt, Cpeb2, Nudt19, Hmgb1, Cttnbp2nl, Fndc3b, Pdk4, Map10, Msn, Snx22, Rps24, Nid1, Mlh3, Vapb, Ppp2r1b, Caskin2, Tbc1d23, Cmtm6, Crls1, Pex19,
C5ORF24, Thumpd3, Uba6, Reps2, Rassf5, Fam107b, Mknk2, Lonrf2, Cltc, Mtx3, Dnajc10, Flt1, Mecom, St8sia3, Hoxa10, Slc16a14, Itih5, Mlf1, Spag6, Kif22, Pigx, Zscan20, Smg1, Eif4ebp2, Xylt1,
Garnl3, Fbxo33, Def8, Stag3, Dnah5, Slc25a21, Anxa4, Anks1, Fam168b, Fbln1, Ect2l, Naa38, Txk, Edn1, Pcgf5, Gja3, Vps13c, Epha4, Lipa, Vapa, Prok2, Ctps2, Prdm5, Bace1, Vopp1,
Zfx, Tmem33, Rnf144b, Dcun1d5, Ankrd13b, Onecut2, Alms1, Ajuba, Rab2a, Coch, Hoxc11, Ncbp2, Sfrp1, Ralgapb, Lrrc58, Slc16a12, Sypl2, Tmem47, Glra2, Npepps, Dnm1l, Lrrc4, Usp47, Ogfod3, Srebf2,
Rab15, Rras2, Homer1, C15ORF62, Pafah1b1, Ccnc, Phf21a, Cd79a, Snap29, Eif5a2, Drp2, Runx3, Sp6, Abi2, Lsm11, Lnx2, Ralgapa2, Tent5d, Nsmf, Zranb2, Thap2, Ano3, C11ORF45, Chd2, Rac1,
Ermp1, Gabarapl2, Ptger3, Pum2, ADH1B, Nkx3-2, Igsf3, Kbtbd13, Efna2, Cntnap2, Tusc3, Nfib, Shroom4, Kit, Ppm1e, Ube3a, Nalf2, Cntn3, Btbd7, Ascl2, Mettl9, Blcap, Pdyn, C12ORF75, Amfr,
Galnt13, Abcc4, Mpp7, Rnf146, Mid2, Galnt10, Fbxo4, Tecpr2, Slc2a13, Ppp1cb, Dvl3, Slitrk4, Ptprt, Cngb3, Scn9a, Rnf169, Nkx2-2, Sanbr, Vstm4, Anapc16, Ptger2, Clec12b, Slc4a10, Fbxl2, Jund,
Syncrip, Coil, Cybb, Kdm5d, Slc38a12, Btrc, Rab11a, Dnajc18, Plcxd3, A1cf, Mcph1, Synj1, Mynn, Grid1, Rab23, C1QTNF8, Erc1, Slc38a1, S100b, St3gal1, Cers2, Tipin, Evi5, Cidea, Cubn,
Smad9, Hs6st3, Clic5, Apool, St6gal2, MYEOV, Tmem9b, Ldb3, Ccng2, Svopl, Amot, Stard4, Fam124a, Apbb2, Akt2, Osr1, Sdhc, Tubd1, Ophn1, Ndrg4, Phf14, Lancl2, Agfg1, Tead1, Fscn1,
Lmx1a, Kdm5a, Gemin5, Brms1l, Vsx1, Kcnq3, Bnc1, Slitrk3, Mccc2, Ankrd34c, Cd99l2, Trps1, Ssr1, Shisa7, Adamts17, Rnf144a, Pgr, Abhd17b, Pla2r1, Vipr1, Sptbn1, Trim58, SSX2, Slc30a7, Numb,
Acvr2b, Tmprss5, Wwp1, Fat3, Pxdn, Rrn3, Mospd1, Orc4, Tbcel, Xkrx, Emsy, Gpt2, Ttn, Fam133b, Elmo1, Mrpl49, Bcor, Pon1, Prkag3, Fgf14, Mtap, Nt5c2, Vash1, Bcl2l15, Ms4a4a,
Kdr, Col5a2, Zc2hc1a, Kcnk3, Sh3pxd2b, Papola, Sf3a3, Cyp51, Pphln1, Sumo2, E2f8, Cpsf6, Runx1t1, Nav1, Tfpi2, Pacsin2, Pou2f1, ATAD3C, Cd5, Klhl42, Dock3, Wwc2, Rrm2b, Acer3, Mex3a,
Ccny, Pmpcb, Mfap3l, Nup54, Pirt, Pmch, Wdtc1, Sptlc3, ZNF671, Hgf, Ndrg2, Ctns, Nhlh2, L2hgdh, Mtmr12, Pik3ap1, Bak1, Cd72, Pctp, Pdcl, Gabre, Setd7, Ano1, Dnm3, Vps13d,
Prkaa2, Mlycd, Edc3, Setd1b, Prkca, Amotl1, Desi1, Snap25, Zmat1, Kif3c, Grem2, Tmprss11d, Pkhd1l1, Ash1l, Tent4a, Arrdc3, Gtf2h1, Grik3, Tigit, Plekha6, Plxna3, Fmr1, Mxd1, Ankrd13c, Insr,
Pi4kb, Fam204a, Macc1, Lpin3, Wdr72, Dph6, Grm5, Cyp20a1, Prrc2c, Phka1, Usp50, Srgap2, Pex11b, Lss, Zswim1, Kif21b, Gphn, Ppp1r26, Rps6ka2, Atf7, Tmem242, Ms4a3, Cops2, Phkb, Ice2,
Socs4, Kcnab2, Pip4p2, Dnajc8, Gdi1, Ska1, Zfp91, Ssc4d, Tspan6, Gatad2b, Socs2, Mrpl30, Cntd1, Miga1, Pogz, Gda, Ccnt2, Pabpc5, Fpgt, Dmbt1, Mindy2, Cdk6, PBOV1, Zc3h12c, Slc30a2,
ZFY, Tgfb2, Necap2, Zfp422, Krt9, Epm2aip1, Mycbp2, Ubr1, Emb, Reg4, Hoxd13, Unc80, Asgr1, Utp25, ZNF780B, Chm, Phactr2, Zscan2, Eea1, Msl2, Gnb4, Ybx2, Dhx38, Pkd1l1, Golph3l,
Pax8, Esrrg, Rab9b, Dsc2, Lpl, L3mbtl3, Rbm17, Dcbld2, Hes5, Lgi1, Fgf12, LINC00598, ZNF169, Rpp14, Tial1, Sprtn, Cdk19, Fbxo28, Clec11a, SSX2B, Golm2, Gxylt2, Ttc32, Dusp5, Surf4,
Tfec, Rap2c, Pde3b, Cdh6, Mprip, Denr, Ensa, Setbp1, Sema6a, Kpna1, Polr3h, Gen1, C9ORF47, Pdpk1, Ankdd1a, Chmp1b, Ncam1, Sh3glb2, Kmt2a, Lnpk, Dydc2, Arpp21, Creb1, Ankrd49, Setd6,
ALPP, Caprin1, Nat1, Hs6st1, C7ORF71, Cdon, Tceanc, Yars2, Rapgef2, C9ORF66, Il17rd, Zscan18, Wnt16, Dpys, Tomm70a, Mlc1, Chi3l1, Arrb2, Zkscan3, Alpi, Nras, Adam12, Pecam1, Bcdin3d, Slc60a1,
Slc25a44, Sstr3, Tafa3, Oprm1, Nfat5, Slc7a2, Mmrn1, Mpped2, Pdk1, Adcyap1r1, KIAA1522, Glg1, Hes6, Atg13, Relch, Id4, Syde2, Arhgef38, Ppp2cb, Supt4a, Pax2, Tmem237, Antxr1, Espnl, Srgap1,
Atn1, Tbc1d15, Siae, Ywhaz, Lpgat1, Pcdh11x, Zc4h2, Stk31, Pou4f2, Inhbb, HLA-DOA, Psen1, Sel1l, Syn1, Cacna1f, Samd4, Slc16a3, Adra1d, Rab1a, Eif4g2, Zfand1, Slc17a5, Bsn, Iqgap1, Acap2,
Map2k4, Med13, Ccdc50, Apba2, Nicn1, Epb41l4b, Usp14, Eeig2, Lrch1, Susd5, Arhgap26, Atxn10, Nup37, Slc7a14, Glipr1, Cdcp2, Atp1b2, Wnk3, Tmx2, Eif5, Pyroxd1, Zdhhc19, Mafb, Eda2r, Cdkn2c,
Nt5dc3, Samd8, C1ORF198, Hip1, Scai, Apba1, Cdc34, Prss36, Mak16, Elf5, Stk33, C11ORF53, Pfn4, Mgat3, Ptbp2, Mtrr, Tes, Nkx2-4, Parp12, Usp25, Dsg3, Plec, Glis3, Srpk2, Rbm12,
Hmgxb3, Gnpda2, Dazap2, Nr2c2, Tmem208, Kbtbd3, Niban1, Atp10d, Pskh1, Hrh4, Tlcd3b, Gfra1, Ccng1, Camsap2, Sepsecs, Man1a2, Osbpl8, Sox17, Pea15a, Lhx8, Olah, Bcl11a, Bloc1s2, Elovl2, Zfp148,
Rufy3, Ocrl, Zfp629, Rufy2, Tmem154, Camk2a, St3gal3, Afg2a, Akap10, Gpr180, Wipf3, Acaca, Kcne1, Srrm4, Trim66, Rbbp5, Dnajb1, Fkbp4, Atp13a3, FUT5, Thrap3, Pfkfb2, Asph, Xpo4, U2surp,
Mapk1, Mageb1, Lats2, Cacnb4, Ttpal, Nedd1, Nrxn3, Plxna4, Syt3, Fgf1, Sos1, Rdh13, Irs1, Polr1f, Atp10b, Lrrn1, Slc25a48, Nfya, Lcorl, Lrrc55, Igf1, Far1, Ache, Rnf5, Rfc3,
Ctdspl2, Clcn5, Elovl5, Pclo, Hnrnpd, Tagln, KIAA1211, Man2a2, Dbt, Cacnb2, Arid5b, C2ORF74, Klhl4, Vangl1, Pdcd4, Cacul1, Rprd2, Tmem74, Emp2, Cd44, Tstd1, Map4k5, Gabpa, Qki, Tbc1d10b,
Dctn4, Tmem63c, Il17c, Adamtsl3, Ptgdr, Ercc6, Gspt1, Arl13b, Gipc2, Bmpr2, Rab31, Tnfrsf11a, Zhx3, Magea5, Hint3, Spty2d1, Mtor, Dnajc5g, C3ORF30, Ift38, Cdk12, Atp1b4, Casr, Marveld1, Brd3,
Itga10, ZNF572, Tcf21, Tmem63a, Rgs9bp, Gigyf1, Zbtb24, Nsdhl, Rbm41, Bpgm, Awat2, Akap9, Lax1, Jak1, Hdac6, Cttn, Ehd2, Uso1, Zbtb7a, Ubr3, Matr3, Msrb1, Map7d2, Polr1h, Slc7a11,
Fstl4, Sgcd, Slc17a1, Phc1, ZNF644, Unc5d, Pitpnb, Vwa5a, D630045J12Rik, Chst11, Cast, Shank2, Nup35, Vsig1, Mylk4, Scara3, Mrps33, Zc3h12b, Il1rap, Nherf1, Adgrg2, Smchd1, Spryd3, Pald1, Npr3,
Thap1, Nr3c2, Get4, Lig4, C9ORF78, Nudt21, Fut2b, Best3, Slc1a2, Stat1, Celf2, Dclk1, Rnf217, Prrg1, Rhobtb1, Ndufaf4, Ccnf, Arl5b, Rab3gap1, Pdk3, Myocd, Syngr1, Kif3b, Akain1, Mtarc1,
2900026A02Rik, CST4, Plrg1, Six4, Thsd7a, Zmym2, C16ORF54, Ppp1r3c, Lpcat2, Ints2, Dpy19l4, Agap2, Opcml, KIAA0754, PCDH11Y, Plekha7, Sgsh, Synpo2, Slc24a2, Caap1, Rapgef5, C10ORF76, Mysm1, Tnnc1, Mcts1,
Scn1a, Luc7l2, Mkln1, Sox4, Fam120c, Gli3, Prkaa1, Syt1, Rnf40, Col4a3, Mon2, Gprin3, Suds3, Olr1, Samm50, Masp1, Rbms1, Cldn10, Sys1, Zfp418, Cobl, Dpf2, Hdgf, Hephl1, N4bp1,
Kctd17, Col22a1, POC1B-GALNT4, Kdm3a, Adam19, Jph1, Gosr2, Ythdf1, Fosl2, Ids, Prps1, Luzp2, Luzp1, Hadh, Capn6, Gabrb3, Bcap29, Trmt1l, Acox1, Ahcyl1, Dcaf8, Cnr1, Pappa, Pcdh7, Tpgs2,
Yes1, Ythdc1, Mib1, Gpr173, Slc17a7, Serpinb2, Stau1, Tox, Nr1d2, Ulbp1, Hcn4, Cd8a, Klhl13, Ipo7, Mlxipl, Fabp2, Cxcl14, Vgll3, Serpini2, Cysltr2, Tbx4, Tbl1xr1, Depdc1a, Zfp618, Dgki,
Tmx4, Sh3bp2, Adrb3, Gnl3l, Gbp3, Sp1, Slc35d1, ZNF585A, Ptchd1, Acsm3, Tmem64, FAM133A, Bag5, Entpd7, Tbrg4, Pcdhb2, C21ORF58, Plk4, Ing3, Bptf, Slc8a3, Usp53, Cxcl12, Smoc2, Spcs2,
Htra1, Pip5k1a, C9ORF152, Klhl15, Rhot1, Tdrd6, Rnls, Zcchc3, Kcnip4, Esco2, Raph1, Dctn5, Dab2, Jag1, Cd59a, Gtpbp10, Cask, Cd34, Med14, Gcnt4, Ptpn2, Scn3a, Mobp, Cd36, Sfxn1,
Gata2, Ppp2r3c, Stox2, Lpin1, Pggt1b, Cdc73, Rffl, Ptpn23, C8ORF34, Kitl, Dnajc5, Dtx3l, Siglec1, Steap4, Ulk3, Fam135a, Sh3glb1, Shc3, Spry3, Ap2b1, Ube2d4, Lrrc8b, Zc3hav1, Cdh8, Tm9sf2,
Sc5d, Akap7, Xylb, Prdx3, Dnah14, Uqcrq, Cd96, Rcor3, Litaf, Rrp1b, Adam22, Ano5, Atrx, Dapk1, Angptl1, Pithd1, Sftpa1, Adam23, Tia1, Pgap1, Pds5a, Fam3b, Plekha8, Mapk14, Gorasp1,
Atxn7l3, Ppp1r3g, Ppp2r5e, Sytl4, Nufip2, Ccnk, PRAMEF11, Amer1, HLA-DOB, Jade2, Zfp830, Adipor1, Agps, RNF175, Bdh1, Sap18, Stk3, ACSM2B, Atp2b1, Cyp27b1, Tmem200a, Fyb1, ADH1C, Acsm1, Akap6,
TTC30A, Serpinb8, Gdf11, Stx3, Flrt2, Smcr8, Hipk2, Lclat1, Gabrb2, Haus7, Prg4, Dkk1, Kmt5b, Bmal1, Ccdc62, Creg2, Gsg1l, Pwwp2a, Paqr3, Tyw5, Ube2j1, Armc8, Gpld1, Lpp, Atxn1,
Fmo5, Atxn1l, Smap1, mt-Tp, Maoa, Fgd6, Thbs1, Tnfrsf19, Tmem168, Kansl3, Sox14, Cldn22, Tnrc6b, Fkbp1a, Slc40a1, Ssh3, Spata6l, Rbmx, Dpyd, Dok6, Mab21l3, Fhdc1, Arid4b, Tmem255a, Rasal2,
Ebf2, Abhd4, Mef2c, Zfp518b, Pakap, Mme, Epdr1, Tnni3k, Tnfsf13b, B3glct, Ube2q2, Cacfd1, Cbl, Nectin4, Cenpf, Stx17, Pros1, Gpatch8, Fbxl8, Dhx33, Slc26a2, Hoxc13, Isca1, B4galt1, Vac14,
Foxn3, Prkg2, Kat14, Tmprss6, Klhl24, Mroh9, Cemip2, Dkk3, St6gal1, Magi3, Sec16a, Abca12, Inka2, FPGT-TNNI3K, Oprk1, Prkd3, Wdfy3, Acsl1, Cyp4v3, Ikzf2, C11ORF84, Ppargc1b, Kcnn3, Slc6a1, Haus3,
Ptprc, Nfia, NAT16, Tshz3, Adamts5, Sertm1, Dync1h1, Mpped1, Nme9, Rbbp4, ZNF853, ZNF395, Ndc1, Stx1b, Rhoq, Cdc14b, Ccdc6, Cep85l, Abhd13, Lipg, Alcam, Ranbp9, Slco5a1, Tmem167b, Zbtb6,
Pja2, Rnf14, Etfrf1, Ms4a14, Fdx1, Cfap36, Scd1, S100pbp, PRAMEF4, Nhs, Dlx4, Abi1, Gria4, Erp44, Pnn, Mbnl3, Pabir1, Exoc7, Epha3, Thsd4, Ivns1abp, Zfp667, Slc30a8, Tbc1d2b, Tuba4a,
Mettl26, Adad1, Zfp609, Nynrin, Ranbp6, Enox2, Ndst3, Dnaja4, Pde8b, Pdlim5, CXORF40A, Haus6, Lcor, Tnpo1, Pate4, BTN2A1, Gripap1, Wdr37, Fras1, Actr10, Lrig1, Jmy, Pak6, Erg28, Cggbp1,
Thsd7b, Dock4, Parva, Atg14, Pdpr, Lysmd3, Ubn2, Zfp90, Itsn1, Klf12, ACSM2A, Tasor2, Rab30, C11ORF95, Pds5b, Tm9sf3, Ttll11, Slc25a43, Gmeb1, Zfp30, Spred3, Gramd4, Fra10ac1, Ctse, Slc23a1,
Arhgap19, Arb2a, Oxgr1, Ccdc83, Arg1, Ncapg, Creg1, Alpk2, Hif3a, Nudt18, Aph1b, Coq7, Trpm7, Arhgap12, Elac1, Cenpn, Tnfrsf8, Col15a1, Tbc1d4, Elavl2, Yod1, Sh3pxd2a, Basp1, Tfap2a, Prpf38b,
Grik2, Morc1, Hook1, Psip1, Rhobtb2, Ucn2, Kazn, Galnt4, Slc20a2, Slitrk5, Pex5l, Ndufv3, Rfx5, Ufm1, Fbxo41, Hdx, Limch1, Phip, Pex12, Atp6v1c2, Nox4, Rab39b, Wdcp, Map2k7, Ascc3,
Sh2d1a, Unc5c, Nfasc, Zdhhc2, Trhde, Acbd5, Gid8, Btbd2, Tspan11, Ppm1h, Naa40, Npm1, Frem2, Slc25a45, Zkscan8, Trim13, Mecp2, Corin, Rnf24, Phc3, Btg1, Kras, Srsf1, Mpp2, Sumo1,
Hmgn2, Phf20l1, Rbm33, Phf24, Lman2l, Zmat4, Wscd1, Slc1a3, Sec62, Fgf2, St14, Klhl7, Tal1, Plekhg2, Kif9, Nt5e, Iffo2, Xk, Zbtb47, Oxnad1, Ccnjl, Swt1, C7, Strn, Eri2,
Nxph2, Zfp687, C16ORF70, Tmem151a, Fgd4, Lin28a, Calu, Nt5dc1, Dcdc2a, Hk2, Bhlhe22, Gdap2, Ldb2, Hipk1, Samd12, Thbs2, Mycbp, Derl1, Rgs13, Tmem106b, Picalm, Nme1-nme2, Vma21, Sh3bp5, Scly,
Cfap69, Nrg1, Mmp16, Fzd5, Zfp445, Nap1l1, Cmklr2, Dcaf17, Dhtkd1, Plaat5, Nap1l3, Ewsr1, Cyp26b1, Kcnb1, Mgat2, Kcnk15, Terf1, Fgf5, Dlg2, Nccrp1, Lrsam1, Ank, Timcc, Pex1, Zcchc14,
G3bp2, Prrx1, Chrm5, St8sia4, Snph, Cxcl9, CNTNAP3B, Rsu1, ZNF585B, Mfn2, L3mbtl4, Mgat4a, Wdr26, Cdc50b, Pax1, C2cd2, Lamp2, Piga, Chodl, Nek7, Zhx1, Lox, Alx4, Atg4a, Sim2,
Sp8, Sp110, Mllt6, Gjc1, Timm10b, Clec5a, Slc5a3, Fzd4, Cox7a2, Upk1b, Slc4a4, Cbll1, Gcna, Ankrd46, Tbx15, Fbxo3, Tenm1, Nell2, C5ORF51, Ptges3, Pals1, Ctbp1, Gabrp, Git2, Eif1,
Prune2, Stk10, Acot13, Chd6, Zfp704, Creb3l2, Sgsm1, Cep128, Vps26a, Gart, Lrrc70, Afap1l1, Rnf183, Rag1, Sh3bgrl, Ric3, H2aj, Lif, Parp8, Ago2, Gsk3b, Slc30a6, Cdo1, Ptbp3, Dcakd,
Scaf1, Mical3, Rps6ka6, Slc7a6, Nuak1, Tpm3, Nsfl1c, Ppp1r9a, Tmem41b, Tmc2, Odf2, Oser1, Pitpnm3, Tmem167, Pisd, Ppt1, Mipol1, Slc15a4, Pbx2, Rnf182, Dnajc21, Chsy1, Zswim3, Pabpc1l2a, Asb1,
Rln1, Nsd2, Lratd1, Syk, Dpf3, Cdv3, Igfbp5, Rnf170, Psmb11, Slc39a9, Irs2, Dennd1b, Cpne8, Cldn9, Tmem245, Ktn1, Ttc39c, Lasp1, Adamts2, Ust, Pgbd5, Gca, Cftr, B4galt6, Tmx3,
Brwd3, Pabpc1l2b, Camta1, Nsun4, Parm1, Septin6, Fahd1, Arrb1, Nedd9, Mif4gd, Adarb2, Ccdc3, Mapre2, Casp3, Peg3, Gmfg, Grin3a, Ms4a12, ZNF275, Ammecr1, Stum, Uaca, Gpr137c, Mcam, Dgka,
Chd7, Sp4, Zfand6, Ap3m1, Rps6ka3, Zfp697, Klhl14, Ankib1, Nrip3, Krt23, Chic1, Enpp6, Pip4k2b, Gatm, Nr2c1, Ptn, Dicer1, Dmtf1, Sv2b, Prl, Tln2, Zc3h6, Tfe3, Kif1c, Tmem263,
C14ORF28, Sox11, Ciao2a, Mfap2, Sec63, ZNF384, ZNF292, Ticam2, Asb7, Tmem65, Lin28b, Sptssa, Aak1, Elavl1, Myo5a, Nlrc3, Zdhhc9, Zfp655, Osbpl6, Rtkn2, Ank2, Sec14l3, Eif4b, Afdn, Idh3a,
Spink5, Rbm18, Mlxip, Arhgap32, C17ORF50, Ppp1r16b, Jade3, Btla, Pnkd, Dcp2, Ciart, Tlcd4, Lsamp, Tmem185b, Grin2a, Eny2, GSTT2B, Cdc25b, Celf3, Prss53, Bet1l, Csrnp3, Klf13, Glrb, Btbd9,
Lrrc15, Fam241b, Slc12a7, Pcdh15, Ccdc34, Dcn, Mdm4, Tmod2, C16ORF72, Fam174b, Antxr2, Fermt2, Plekhf2, Tmx1, Rngtt, Smarcc2, Tubb4a, Sh2d4b, Sod3, Csn2, Amotl2, Gab1, Tmem183a, Gucy1a2, Tmbim4,
Fn3krp, Zfp654, Arnt2, Ssmem1, Pafah1b2, Cbx2, Qpctl, Tnn, Pls1, Tmem221, Nipsnap3b, Flrt3, Nek9, Ppp3r1, Sgo1, Cramp1, Nptx1, Hemk1, Pde11a, Ppp2r5c, Dpy19l3, Prim1, Atg9b, Ppp4r3b, ULBP2,
Tmem69, Esyt2, B4galt4, ADH1A, Mrpl57, Zfhx4, Col1a2, Ino80d, Gltp, Nebl, Cd84, Nr5a2, Smad1, Neto2, Bzw1, Usp15
